GO term: calcitonin gene-related peptide receptor signaling pathway
Species: Macaca mulatta
Database: Gene Ontology annotations
Description: The series of molecular signals initiated by an extracellular calcitonin gene-related peptide (CGRP) combining with a calcitonin gene-related peptide receptor on the surface of the target cell. Calcitonin gene-related peptide receptors may form dimers, trimers or tetramers.
Identifier: GO:1990408
Synonyms: calcitonin-gene-related peptide receptor signaling pathway; calcitonin-gene-related polypeptide receptor signaling pathway; CGRP receptor signaling pathway
Parent terms: is a calcitonin family receptor signaling pathway
Aspect: biological process
Evidence codes: IEA electronic annotation

Genes annotated directly: involved in, IEA (4):
SCN11A, CALCRL, RAMP1, CALCB
